ZNF212 (zinc finger protein 212)
Homo sapiens, ChEA3 tissue library, lung

Content: genes co-expressed with the factor in samples of this tissue

Co-expressed genes (300):
CTA-351J1.1, SCAMP3, NPM1P21, CTC-534B23.1, RGS4, TPM3P1, GAPDHP67, GAPDHP70, RP11-577H5.1, RP11-16L9.1, BSG, AC091633.2, GAPDHP61, DPP3, GAPDHP2, SNAP23P1, ANXA2P2, RP11-29H23.5, GAPDHP63, MANBAL, RP11-281O15.5, FUT5, RP11-490H24.5, BOLA2B, SEPHS2P1,
RPLP0P7, HSPB1P1, HSPA8P5, BCAR1P2, RP5-859I17.3, BCAR1P1, HSP90AB4P, AC074121.4, RP11-763B22.11, MTCO1P15, KRTAP1-1, CCL26, AC108479.2, PGK2, RP11-476I15.6, CXCL6, RP11-149F8.4, MRPL49, RP11-524O24.2, MPPE1P1, GOT2, FKBP1C, EFCAB14P1, RP11-215G15.4, RP11-274B18.3,
SELENOM, RP11-553P9.1, ZBTB49, ELOVL1, PA2G4P3, NUTF2P6, HCFC1R1, RP5-878I13.1, THAP7, RP5-867C24.1, EEF1A1P17, GAPDHP68, GTF2IP23, EEF1A1P24, EEF1A1P6, RP1-130G2.1, PRKCSH, ZNF511, RP11-731J8.1, MTRF1LP2, ATG12, RP11-343B22.2, OPTC, PEMT, RBM42,
GAPDHP58, USP11, PUSL1, RP11-467H10.1, STT3A, FAM90A25P, EEF1E1P1, GAPDHP60, CPZ, SF3A2, RP11-177A2.5, RPL5P24, ACTG1P20, ARCN1, RAB3A, KHSRPP1, NAGLU, HSPA8P8, POTEJ, KCTD9P5, LRPAP1, HSPBP1, PAICSP5, HGH1, TUBB8P11,
HSD17B1, GAPDHP40, RPS26P3, CTD-2013N17.1, SALL4P5, CLVS1, ANXA2P1, RP11-529H22.1, WWP1P1, IGSF8, RPL15P18, CSTF1, USB1, RP11-23F23.3, SPATC1L, TCAF1P1, RP4-738P11.3, RAB28P2, RPL12P28, IFI27L2, RPAP1, RUVBL1, THAP12P1, SNX19P3, GAPDHP69,
RP11-74E24.2, GTF2H1, MRPL4, RP11-297L17.6, CLIC4P3, YAP1P1, AC018442.1, ZBTB45, RP13-266I11.1, RP11-332P22.2, AGGF1P5, SENP8, CTC-340A15.1, RP11-214N16.2, PEDS1-UBE2V1, TMUB1, RCN3, AAMP, MED29, RP11-439L8.2, ELK1, GAPDHP55, RCC2P4, PPP2R1B, RP11-365O16.5,
RPL4P2, PKMP5, HNRNPA1P32, NPM1P37, RP11-290L1.4, ZNF777, RP11-25H11.1, CTB-78O21.1, XXBAC-B562F10.11, RPS4XP14, TNPO1P2, POLR2H, PNLIPP1, RPL14P1, BPGM, SDR39U1, RPL21P54, MRGPRF, TRBV12-4, B4GAT1, GLG1, PGDP1, PRR13P3, CNIH2, GRWD1,
CTC-458A3.1, KRTAP2-3, DDX43, PRPS1P2, H2AX, EAF1, NRSN2, CNN2P12, FGF7, L34079.2, UBA3, CH17-140K24.8, AC125238.2, PRAF2, RPS26P2, RP11-147I3.1, BCL7B, ALG1, RP11-472B18.1, LRRC37A5P, PSMD12P1, RPS2P4, UBE2Q2P6, RP3-497J21.1, FN3KRP,
CD276, KRT8P28, LGMN, RP11-359E7.3, FTH1P3, PDCD2L, PPP1R14BP5, MOSPD3, HNRNPA1P55, YTHDF2P1, SHISA4, NR1D1, DUXAP6, TBL2, RP11-615I2.3, DNAJA1P3, RP11-524L6.2, RAVER1, CAVIN3, TMEM250, GGN, RP11-220D10.1, RNF220, ADAM33, YBX3P1,
TLK1P1, GLYCTK, MAPK7, PNPLA3, TSPAN17, TRABD, ZNF18, GMEB2, NACAP8, SUPT5H, LSM12P1, SRPRA, E2F7, CTD-2207O23.12, TRIM11, YTHDF1, SRM, HNRNPDP1, MEN1, MAMLD1, MAP2K7, CXXC5, CNPPD1, CBX3P5, AC073415.2,
UBE2CP2, RP11-419M24.5, EEF1A1P16, TAB1, TUBBP9, RP11-864I4.1, POLRMT, AP1S1, PTGES2, AC009133.22, RP11-537H15.4, SNRPCP9, DDX6P2, ACTG1P18, PFDN2, RP11-603B24.2, RP11-101O6.2, ZFRP1, HDAC5, RPSAP63, BOLA2, RAB7A, GS1-124K5.9, PYGO2, KB-1683C8.1,
CNTF, GAPDHP28, WDR20, XKR8, VPS35P1, RP11-91P24.1, RP11-467L19.11, AF121897.4, EIF4A1P9, RP4-717M23.2, COPS7A, PPP1R12BP2, CTD-2132N18.3, AC079150.2, AC010492.2, RP11-175E9.2, KLF2P2, SCAF4, CTC-563A5.4, RP11-173G21.1, GAPDHP72, TSPY5P, DCLRE1B, DCXR, MIEF2
